GOBP_NEGATIVE_REGULATION_OF_INFLAMMASOME_MEDIATED_SIGNALING_PATHWAY
Mus musculus, MSigDB 2026.2.Mm, GO biological process

negative regulation of inflammasome-mediated signaling pathway

Exact source: GO:0141086

Members (23):
Abhd17a Abhd8 Cptp Csnk1a1 Fam120a Fbxl2 Hspa8 Ifi207 Igtp Irgm1 Irgm2 Lamp2 Mefv Nlrc3 Ogt Sirt2 Trem2 Trim11 Trim30a Trim31 Trim65 Zdhhc12 Znfx1
